Organism: Mus musculus
Source: Mouse Genome Informatics, Mammalian Phenotype annotations of single-gene genotypes
Further genes annotated only to more specific terms: 615

Genes whose perturbation gives this phenotype (12):
- Tnip1 (TNFAIP3 interacting protein 1): Tnip1<tm1.1Pcoh>/Tnip1<tm1.1Pcoh> PMID:21606507
- Rc3h1 (RING CCCH (C3H) domains 1): Rc3h1<tm1.2Mass>/Rc3h1<tm1.2Mass> PMID:21844204; Rc3h1<san>/Rc3h1<san> PMID:23451046
- Lat (linker for activation of T cells): Lat<tm1Les>/Lat<tm1.1Wz> PMID:19380807
- Pla2g2d (phospholipase A2, group IID): Pla2g2d<tm1.1Mhg>/Pla2g2d<tm1.1Mhg> PMID:23690440
- Prkch (protein kinase C, eta): Prkch<tm1.2Gasc>/Prkch<tm1.2Gasc> PMID:22155788
- Rag2 (recombination activating gene 2): Rag2<tm1Fwa>/Rag2<tm1Fwa> PMID:1547487
- Lcp2 (lymphocyte cytosolic protein 2): Lcp2<tm1.1Wz>/Lcp2<tm1.1Wz> PMID:19401562
- Coro1a (coronin, actin binding protein 1A): Coro1a<ptcd>/Coro1a<ptcd> PMID:18836449; Coro1a<ptcd>/Coro1a<tm1Achn> PMID:18836449
- Il17a (interleukin 17A): Il17a/Il17f<tm1.1Impr>/Il17a/Il17f<tm1.1Impr> PMID:22770884
- Il17f (interleukin 17F): Il17a/Il17f<tm1.1Impr>/Il17a/Il17f<tm1.1Impr> PMID:22770884
- Mbd2 (methyl-CpG binding domain protein 2): Mbd2<tm1Bh>/Mbd2<tm1Bh> PMID:34420035
- Prkcq (protein kinase C, theta): Prkcq<tm1Litt>/Prkcq<tm1Litt> PMID:22155788

Phenotype: abnormal effector T cell morphology
any structural anomaly of a differentiated T cell with ability to traffic to peripheral tissues and is capable of mounting a specific immune response
Identifier: MP:0002435
Synonyms: effector T cell abnormalities; effector T-cell abnormalities
Parent terms: is a abnormal T cell morphology
Child terms with annotated genes: abnormal CD4-positive, alpha beta T cell morphology (429); abnormal CD8-positive, alpha beta T cell morphology (369); abnormal NK T cell morphology (112); abnormal single-positive T cell number (88); abnormal alpha-beta intraepithelial T cell morphology (13); abnormal T-helper cell morphology (150); abnormal effector T cell number (209)
